Organism: Mus musculus
Source: Enrichr library Tabula Muris
Set type: marker genes of a cell type
Resource: https://tabula-muris.ds.czbiohub.org/

Genes (92):
Hsd11b1, Adamtsl2, Fmo2, Lrp1, Tbx4, Col5a1, Aldh1a1, Ppp1r14a, Sdc2, Fhl1, Gsn, Sparcl1, C1qtnf7, Cp, Rbp1, Sod3, Ogn, Adamts2, Angpt1, Crispld2, Lamb1, Nox4, Serping1, Pdgfra, Ptgis,
Rbms3, Lrrc61, Clec3b, Mgp, Lama2, Gpc3, Mxra8, Mmp2, Dpt, Plxdc2, Atp1a2, Ism1, Col6a2, Fgf7, Mfap5, Lpar1, Gas1, Col6a1, Col3a1, Mfap4, Fbn1, Ndrg2, Ltbp1, C7, Tcf21,
Prelp, Angptl4, Dkk3, Fbln1, Bgn, Prdm6, Gpx3, Lama4, Angptl2, Rarres2, Svep1, Pcolce, Foxf2, Cdh11, Spon2, Col6a3, Slit3, Scarf2, Igfbp6, Ednra, Inmt, Col5a2, C1s1, Nr2f2, Dpep1,
Ddr2, Rcn3, Ptprd, Col1a1, Mrc2, Nbl1, Olfml3, Colec12, Pcolce2, Loxl1, G0s2, Mamdc2, Htra3, Col1a2, Fgfr1, Fxyd1, Igsf10

Gene list: Stromal Cell Lung CL:0000499
